Curated Gene Ontology annotations of one organism
Evidence codes: IDA direct assay

T=3 icosahedral viral capsid (cellular component, GO:0039617)
- ORF3 (Capsid protein): located in, IDA PMID:6854633

RNA binding (molecular function, GO:0003723)
- ORF3: enables, IDA PMID:11485399; enables, IDA PMID:18635141

calcium ion binding (molecular function, GO:0005509)
- ORF3: enables, IDA PMID:6854633

lipid binding (molecular function, GO:0008289)
- ORF3: enables, IDA PMID:11878899

structural constituent of virion (molecular function, GO:0039660)
- ORF3: enables, IDA PMID:18635141

Organism: Southern cowpea mosaic virus
